GO0046658 anchored to plasma membrane
Homo sapiens, miEAA, miRWalk GO mature

microRNAs (15):
hsa-miR-124-3p, hsa-miR-130b-3p, hsa-miR-148a-3p, hsa-miR-183-5p, hsa-miR-210-3p, hsa-miR-218-5p, hsa-miR-26b-5p, hsa-miR-27b-3p, hsa-miR-30b-5p, hsa-miR-335-5p, hsa-miR-34a-5p, hsa-miR-421, hsa-miR-7-5p, hsa-miR-769-5p, hsa-miR-9-5p
